Elevated expression in B-cells (cell type (protein))
Homo sapiens, Human Protein Atlas

Genes (520):
- ABI3: (group enriched, 7965745.2 Intensity)
- ABT1: (cell type enhanced, 1690860.7 Intensity)
- ACAP1: (group enriched, 20015073.1 Intensity)
- ACKR1: (group enriched, 620252.6 Intensity)
- ACP5: (group enriched, 1947175.4 Intensity)
- ADCY7: (cell type enhanced, 621628.3 Intensity)
- ADGRE5 (adhesion G protein-coupled receptor E5): (group enriched, 5472779.7 Intensity)
- ADPRH: (cell type enhanced, 4932361.6 Intensity)
- AIM2: (group enriched, 845152.7 Intensity)
- AKAP13: (cell type enhanced, 24332858.8 Intensity)
- ALG10: (group enriched, 1315252.0 Intensity)
- AMPD3: (cell type enhanced, 10891694.0 Intensity)
- ANKRD44: (group enriched, 24090460.8 Intensity)
- ANO9: (group enriched, 1703952.3 Intensity)
- APBB1IP: (group enriched, 13514019.6 Intensity)
- APOBEC3C: (cell type enriched, 278615.8 Intensity)
- APOBEC3D: (group enriched, 1349393.0 Intensity)
- APOL3: (group enriched, 818506.9 Intensity)
- ARAP1: (group enriched, 11451751.5 Intensity)
- ARHGAP15: (group enriched, 7236168.5 Intensity)
- ARHGAP17: (cell type enhanced, 34173938.1 Intensity)
- ARHGAP25: (group enriched, 59094990.0 Intensity)
- ARHGAP27: (cell type enhanced, 6275402.7 Intensity)
- ARHGAP30: (group enriched, 9112036.3 Intensity)
- ARHGAP4: (group enriched, 17210189.9 Intensity)
- ARHGAP45: (group enriched, 29771438.6 Intensity)
- ARHGAP9 (Rho GTPase activating protein 9): (group enriched, 13471199.6 Intensity)
- ARHGDIB: (cell type enhanced, 73253099.1 Intensity)
- ARHGEF1: (cell type enhanced, 93342189.9 Intensity)
- ARHGEF18: (cell type enhanced, 18620685.1 Intensity)
- ARID3B: (group enriched, 360145.6 Intensity)
- ARL14EP: (cell type enhanced, 602734.4 Intensity)
- ART4: (cell type enhanced, 388410.3 Intensity)
- ASB12: (cell type enriched, 96314.2 Intensity)
- ATG101: (cell type enhanced, 338953.5 Intensity)
- ATM: (cell type enhanced, 24905579.7 Intensity)
- BACH2 (BACH transcriptional regulator 2): (group enriched, 554082.7 Intensity)
- BANK1: (group enriched, 18524006.9 Intensity)
- BAP1: (cell type enhanced, 3907289.3 Intensity)
- BCL10: (cell type enhanced, 2322156.4 Intensity)
- BCL2: (cell type enhanced, 3139020.6 Intensity)
- BCL3: (group enriched, 449474.0 Intensity)
- BEND5: (group enriched, 1629304.6 Intensity)
- BICRAL: (cell type enhanced, 287671.6 Intensity)
- BIN2: (group enriched, 3700008.4 Intensity)
- BLK: (group enriched, 5104417.6 Intensity)
- BLNK: (cell type enhanced, 2262203.5 Intensity)
- BOD1L1: (cell type enhanced, 2594337.1 Intensity)
- BTK: (cell type enhanced, 23158943.9 Intensity)
- C11orf98: (cell type enhanced, 3558073.2 Intensity)
- C12orf43: (cell type enhanced, 844405.0 Intensity)
- C16orf54: (group enriched, 203411.6 Intensity)
- C19orf53: (cell type enhanced, 2333402.2 Intensity)
- C1D: (group enriched, 662507.3 Intensity)
- C1orf174: (group enriched, 584713.7 Intensity)
- C2CD4D: (group enriched, 999656.2 Intensity)
- C5orf22: (cell type enriched, 1004867.4 Intensity)
- C8orf33: (cell type enhanced, 550799.5 Intensity)
- CARD11: (cell type enhanced, 7299769.5 Intensity)
- CARD8: (group enriched, 1517681.5 Intensity)
- CASP2 (caspase 2): (cell type enhanced, 330854.6 Intensity)
- CASS4: (group enriched, 95982.1 Intensity)
- CBFA2T3: (group enriched, 212852.9 Intensity)
- CBFB: (cell type enhanced, 8512315.8 Intensity)
- CBX6: (cell type enhanced, 612163.0 Intensity)
- CBX7: (cell type enhanced, 3212267.3 Intensity)
- CCDC137: (group enriched, 484982.0 Intensity)
- CCDC59 (coiled-coil domain containing 59): (cell type enhanced, 1659850.5 Intensity)
- CCDC71L: (group enriched, 446839.5 Intensity)
- CCDC82: (group enriched, 600125.2 Intensity)
- CCDC86: (group enriched, 2916272.5 Intensity)
- CCL19: (group enriched, 28263.2 Intensity)
- CCNL2: (cell type enhanced, 375690.9 Intensity)
- CCNT1: (group enriched, 727799.2 Intensity)
- CCR6: (cell type enriched, 241612.7 Intensity)
- CD180: (group enriched, 1161161.5 Intensity)
- CD19: (group enriched, 881067.4 Intensity)
- CD1C: (group enriched, 771868.1 Intensity)
- CD22: (group enriched, 6913378.5 Intensity)
- CD37: (cell type enhanced, 8618781.3 Intensity)
- CD4: (group enriched, 737857.2 Intensity)
- CD48: (cell type enhanced, 1219669.0 Intensity)
- CD5: (cell type enhanced, 3299360.9 Intensity)
- CD70: (cell type enriched, 183800.4 Intensity)
- CD72: (group enriched, 3300171.4 Intensity)
- CD74: (group enriched, 24088293.3 Intensity)
- CD79A: (cell type enriched, 3100820.4 Intensity)
- CD79B: (group enriched, 2095328.3 Intensity)
- CD84: (group enriched, 693283.2 Intensity)
- CDCA7L: (group enriched, 14968.1 Intensity)
- CEBPE: (cell type enriched, 50954048.2 Intensity)
- CENPA: (cell type enhanced, 1443680.9 Intensity)
- CEP164: (group enriched, 5842185.8 Intensity)
- CEP250: (group enriched, 4799239.9 Intensity)
- CEP78: (group enriched, 1822812.4 Intensity)
- CHRAC1: (cell type enhanced, 431287.6 Intensity)
- CHST2: (group enriched, 3324118.6 Intensity)
- CLK1: (group enriched, 1549970.7 Intensity)
- CNTRL: (group enriched, 4599341.3 Intensity)
- CNTROB: (cell type enhanced, 1087573.4 Intensity)
- CORO1A: (cell type enhanced, 642128909.4 Intensity)
- CORO7: (group enriched, 57279927.5 Intensity)
- COTL1 (coactosin like F-actin binding protein 1): (group enriched, 138299216.2 Intensity)
- CPA3: (group enriched, 40793039.9 Intensity)
- CR2: (group enriched, 4537641.4 Intensity)
- CREBRF: (group enriched, 2297869.0 Intensity)
- CRLF3 (cytokine receptor like factor 3): (group enriched, 28597606.4 Intensity)
- CRTC2: (cell type enhanced, 2037493.3 Intensity)
- CRY1: (group enriched, 76684.5 Intensity)
- CSK: (group enriched, 89816484.2 Intensity)
- CTDSPL2: (cell type enhanced, 3129104.5 Intensity)
- CYB561A3: (cell type enriched, 192113.2 Intensity)
- CYB5R4: (cell type enhanced, 110321.3 Intensity)
- CYTH1: (group enriched, 1063214.5 Intensity)
- DAPP1: (cell type enhanced, 777728.0 Intensity)
- DAXX: (group enriched, 1668669.1 Intensity)
- DCK: (group enriched, 15397849.5 Intensity)
- DCP1B: (cell type enhanced, 984901.3 Intensity)
- DCPS: (cell type enhanced, 14350886.8 Intensity)
- DDX55: (cell type enhanced, 1037899.4 Intensity)
- DEF6: (cell type enhanced, 17782347.8 Intensity)
- DENND11: (cell type enhanced, 1787527.8 Intensity)
- DENND1C: (group enriched, 5023597.3 Intensity)
- DENND5B: (cell type enhanced, 1351867.1 Intensity)
- DIO2 (iodothyronine deiodinase 2): (cell type enriched, 15253.2 Intensity)
- DNAAF19: (group enriched, 1981214.3 Intensity)
- DNTTIP1: (group enriched, 907447.3 Intensity)
- DOCK10: (cell type enhanced, 16368496.2 Intensity)
- DOCK11: (group enriched, 14871318.3 Intensity)
- DOCK2: (group enriched, 78166231.9 Intensity)
- DOCK8: (group enriched, 44824875.2 Intensity)
- DOK3: (group enriched, 16247637.5 Intensity)
- DPF2: (cell type enhanced, 1690530.9 Intensity)
- DROSHA: (cell type enhanced, 1006953.1 Intensity)
- DTX3L: (cell type enhanced, 2993469.3 Intensity)
- DTX4: (group enriched, 775482.6 Intensity)
- EBF1: (cell type enriched, 983295.0 Intensity)
- EBNA1BP2: (cell type enhanced, 7498566.5 Intensity)
- ECD: (group enriched, 489645.6 Intensity)
- ELF1: (cell type enhanced, 24601990.7 Intensity)
- EMB: (group enriched, 750200.7 Intensity)
- EMG1: (cell type enhanced, 5829745.7 Intensity)
- EPSTI1: (group enriched, 82146.2 Intensity)
- ESS2: (cell type enhanced, 5215807.3 Intensity)
- EVI2B: (cell type enhanced, 2154883.1 Intensity)
- EVL: (group enriched, 10489356.0 Intensity)
- FAM107B: (cell type enhanced, 6513183.5 Intensity)
- FAM32A: (cell type enhanced, 548457.7 Intensity)
- FAM53B: (group enriched, 133368.0 Intensity)
- FBLL1: (cell type enhanced, 48782827.6 Intensity)
- FCER2: (group enriched, 244481.0 Intensity)
- FCGR2B: (cell type enriched, 19603.8 Intensity)
- FCHO1: (cell type enhanced, 321247.0 Intensity)
- FCHSD2: (cell type enhanced, 4331662.5 Intensity)
- FCRL1: (group enriched, 379564.8 Intensity)
- FCRL3: (group enriched, 31735.4 Intensity)
- FCRL5: (cell type enriched, 244167.5 Intensity)
- FCRLA: (cell type enhanced, 78116.3 Intensity)
- FERMT3: (group enriched, 195711621.7 Intensity)
- FGD2 (FYVE, RhoGEF and PH domain containing 2): (group enriched, 82056738.9 Intensity)
- FGF11 (fibroblast growth factor 11): (group enriched, 31282.3 Intensity)
- FKBPL (FKBP prolyl isomerase like): (cell type enhanced, 866140.3 Intensity)
- FLI1: (cell type enhanced, 6301679.7 Intensity)
- FMNL1: (group enriched, 26020429.6 Intensity)
- FNBP1: (cell type enhanced, 73215299.2 Intensity)
- FOXP3: (group enriched, 379203.4 Intensity)
- FOXP4: (cell type enhanced, 4552236.9 Intensity)
- FRG1: (cell type enhanced, 3415576.0 Intensity)
- FSAF1: (cell type enhanced, 406287.7 Intensity)
- FSIP2: (cell type enhanced, 65142.5 Intensity)
- GABPB1: (group enriched, 6523743.5 Intensity)
- GBP4: (cell type enhanced, 253013.8 Intensity)
- GBP5: (group enriched, 12752686.8 Intensity)
- GEMIN8: (group enriched, 165981.4 Intensity)
- GMFG: (group enriched, 23943948.6 Intensity)
- GMIP: (group enriched, 14840551.7 Intensity)
- GPR183: (group enriched, 54868.3 Intensity)
- GPR65: (cell type enriched, 157080.6 Intensity)
- GPSM3: (group enriched, 3102814.5 Intensity)
- GRAMD1C: (group enriched, 590582.7 Intensity)
- GRAP: (group enriched, 20528356.6 Intensity)
- GUCA1A: (group enriched, 185140.2 Intensity)
- GUCA1ANB-GUCA1A: (group enriched, 185140.2 Intensity)
- GYPC: (group enriched, 2411291.1 Intensity)
- H2BC1: (cell type enhanced, 44007842.5 Intensity)
- H2BC26: (cell type enhanced, 1000408.6 Intensity)
- H3-7 (H3.7 histone (putative)): (cell type enhanced, 544160709.6 Intensity)
- HAUS5: (cell type enhanced, 4871069.9 Intensity)
- HCLS1: (group enriched, 59327563.7 Intensity)
- HDAC4: (cell type enhanced, 12833788.7 Intensity)
- HDAC9: (group enriched, 326658.1 Intensity)
- HDC: (group enriched, 62208.6 Intensity)
- HHEX: (cell type enriched, 665085.5 Intensity)
- HIF1AN: (cell type enhanced, 4532021.7 Intensity)
- HLA-A: (cell type enhanced, 29192006.7 Intensity)
- HLA-DMA: (cell type enhanced, 3788319.0 Intensity)
- HLA-DMB: (group enriched, 996194.1 Intensity)
- HLA-DOA: (group enriched, 5404279.0 Intensity)
- HLA-DOB: (cell type enhanced, 16060038.4 Intensity)
- HLA-DQA1: (group enriched, 11333264.2 Intensity)
- HLA-DRA: (cell type enhanced, 32355166.8 Intensity)
- HLA-DRB5: (cell type enhanced, 16200000.0 Intensity)
- HLA-E: (group enriched, 3575216.4 Intensity)
- HLA-F: (cell type enhanced, 9687622.1 Intensity)
- HMCN2: (group enriched, 721338.1 Intensity)
- HMGA1: (group enriched, 113941012.6 Intensity)
- HMGN1: (cell type enhanced, 11769556.7 Intensity)
- HPS5: (cell type enhanced, 1412820.7 Intensity)
- HS3ST1: (cell type enriched, 26286.6 Intensity)
- HVCN1 (hydrogen voltage gated channel 1): (cell type enhanced, 36334911.1 Intensity)
- ID3 (inhibitor of DNA binding 3): (group enriched, 99622.2 Intensity)
- IFI16: (cell type enhanced, 87352237.0 Intensity)
- IFRD2: (cell type enhanced, 2725923.5 Intensity)
- IGKV6D-21: (cell type enriched, 21486.9 Intensity)
- IKBKE: (group enriched, 1167496.0 Intensity)
- IKZF1: (group enriched, 16176454.8 Intensity)
- IKZF3: (group enriched, 10963563.5 Intensity)
- IL16: (group enriched, 62814603.9 Intensity)
- ING3: (group enriched, 348810.1 Intensity)
- INIP: (cell type enhanced, 358839.9 Intensity)
- INO80B (INO80 complex subunit B): (cell type enhanced, 1948798.2 Intensity)
- INO80C: (cell type enhanced, 1228725.6 Intensity)
- INPP5B: (cell type enhanced, 1383610.1 Intensity)
- INPP5D: (group enriched, 76268454.5 Intensity)
- INTS15: (cell type enhanced, 436344.7 Intensity)
- INTS2: (cell type enhanced, 1397961.3 Intensity)
- IRAG2: (cell type enhanced, 3473919.8 Intensity)
- IRF2: (group enriched, 1690377.5 Intensity)
- IRF4: (group enriched, 2583086.0 Intensity)
- IRF5: (cell type enhanced, 1002452.1 Intensity)
- IRF7: (group enriched, 244308.8 Intensity)
- IRF8: (group enriched, 31985031.6 Intensity)
- ISG20 (interferon stimulated exonuclease gene 20): (cell type enhanced, 5947051.8 Intensity)
- ITGA4: (cell type enhanced, 3574025.6 Intensity)
- ITGAL: (group enriched, 8291483.6 Intensity)
- ITGB7: (group enriched, 435646.2 Intensity)
- JADE2: (cell type enhanced, 177506.3 Intensity)
- JAK3: (group enriched, 2928424.7 Intensity)
- KANK4: (cell type enhanced, 23649825.3 Intensity)
- KAT6A: (cell type enhanced, 986516.8 Intensity)
- KATNAL2: (group enriched, 17713018.8 Intensity)
- KCNMB1: (cell type enhanced, 2228145.8 Intensity)
- KDM2A: (cell type enhanced, 6563174.3 Intensity)
- KDM4B: (cell type enhanced, 4027205.3 Intensity)
- KIF13A: (cell type enhanced, 1819936.6 Intensity)
- KLF11: (group enriched, 105511.1 Intensity)
- KLF16: (group enriched, 164771.5 Intensity)
- KLF2 (KLF transcription factor 2): (group enriched, 55991.8 Intensity)
- KLHL18: (cell type enhanced, 2965599.0 Intensity)
- KLHL6: (group enriched, 220374.7 Intensity)
- KMT2C: (cell type enhanced, 535622.0 Intensity)
- KTI12: (cell type enhanced, 1010764.1 Intensity)
- LAGE3: (cell type enhanced, 1439010.8 Intensity)
- LAPTM5: (group enriched, 25082.7 Intensity)
- LAT2: (group enriched, 198331.8 Intensity)
- LBH: (group enriched, 14593.3 Intensity)
- LCK: (group enriched, 12443633.5 Intensity)
- LCP1: (group enriched, 492175257.4 Intensity)
- LIMD2: (group enriched, 3757492.0 Intensity)
- LPXN: (group enriched, 14571062.6 Intensity)
- LRCH1 (leucine rich repeats and calponin homology domain containing 1): (group enriched, 1024749.6 Intensity)
- LRCH3: (cell type enhanced, 2102770.9 Intensity)
- LRIF1: (cell type enhanced, 87199.4 Intensity)
- LRRTM3: (cell type enhanced, 2289238.2 Intensity)
- LSP1: (cell type enhanced, 42855995.9 Intensity)
- LYN (LYN proto-oncogene, Src family tyrosine kinase): (cell type enhanced, 36468143.6 Intensity)
- LYSMD3: (cell type enriched, 218114.6 Intensity)
- MAML1: (cell type enhanced, 131854.6 Intensity)
- MAP2K5: (cell type enhanced, 1077551.3 Intensity)
- MAP4K1: (group enriched, 16582480.2 Intensity)
- MAZ: (group enriched, 1355453.0 Intensity)
- MBD2: (cell type enhanced, 3148347.4 Intensity)
- MBD4: (group enriched, 5680040.0 Intensity)
- MCL1: (group enriched, 30463.3 Intensity)
- MED13: (cell type enhanced, 127899.2 Intensity)
- MEF2C: (cell type enhanced, 1485052.6 Intensity)
- MIDEAS: (cell type enhanced, 1952549.7 Intensity)
- MKNK2 (MAPK interacting serine/threonine kinase 2): (group enriched, 83400.2 Intensity)
- MMRN1: (cell type enhanced, 5876136.5 Intensity)
- MOB3A: (group enriched, 12003396.7 Intensity)
- MOB3B: (cell type enhanced, 111845.2 Intensity)
- MORN1 (MORN repeat containing 1): (cell type enhanced, 946835.7 Intensity)
- MPG: (cell type enhanced, 8745036.8 Intensity)
- MPLKIP (M-phase specific PLK1 interacting protein): (group enriched, 338898.9 Intensity)
- MS4A1: (cell type enhanced, 10017612.2 Intensity)
- MX1: (group enriched, 32871000.2 Intensity)
- MX2 (MX dynamin like GTPase 2): (group enriched, 16275125.8 Intensity)
- MYO1G: (group enriched, 105312649.2 Intensity)
- MZB1: (group enriched, 16091762.0 Intensity)
- NABP1: (cell type enhanced, 346117.5 Intensity)
- NCKAP1L: (group enriched, 19394706.8 Intensity)
- NEIL1: (group enriched, 388608.5 Intensity)
- NEK6 (NIMA related kinase 6): (group enriched, 465803.9 Intensity)
- NFATC1: (cell type enhanced, 3755894.4 Intensity)
- NFATC2: (group enriched, 5836943.2 Intensity)
- NFKBIE (NFKB inhibitor epsilon): (group enriched, 498708.6 Intensity)
- NFX1: (cell type enhanced, 158213.9 Intensity)
- NIBAN3: (group enriched, 4696653.2 Intensity)
- NIFK: (cell type enhanced, 7725185.5 Intensity)
- NIN: (cell type enhanced, 635937.0 Intensity)
- NIP7: (cell type enhanced, 7180351.0 Intensity)
- NLRC3: (group enriched, 3387740.7 Intensity)
- NLRC5: (group enriched, 235053.8 Intensity)
- NLRP1: (group enriched, 470981.7 Intensity)
- NLRP12: (cell type enriched, 34704.8 Intensity)
- NOL12 (nucleolar protein 12): (cell type enhanced, 747047.7 Intensity)
- NOP2: (cell type enhanced, 56172948.3 Intensity)
- NOS3: (cell type enhanced, 4256438.9 Intensity)
- NSUN5: (cell type enhanced, 21703259.7 Intensity)
- OAS2: (group enriched, 21086571.1 Intensity)
- OGG1: (cell type enriched, 148533.0 Intensity)
- OSBP2: (group enriched, 340870.6 Intensity)
- OTUD4: (cell type enhanced, 2491549.2 Intensity)
- P2RY8: (cell type enhanced, 118936.3 Intensity)
- PABPC3: (group enriched, 3169368.7 Intensity)
- PAGE5: (cell type enriched, 131803.5 Intensity)
- PARP1: (cell type enhanced, 613473095.9 Intensity)
- PARP14: (cell type enhanced, 31974793.2 Intensity)
- PAX5: (group enriched, 3482860.6 Intensity)
- PCED1B: (group enriched, 112535.5 Intensity)
- PFN3: (cell type enriched, 342669.0 Intensity)
- PHACTR2: (group enriched, 854307.2 Intensity)
- PHF12: (group enriched, 830189.8 Intensity)
- PHF23 (PHD finger protein 23): (group enriched, 2826705.3 Intensity)
- PIAS4: (cell type enhanced, 826188.7 Intensity)
- PIK3AP1 (phosphoinositide-3-kinase adaptor protein 1): (cell type enhanced, 20284904.0 Intensity)
- PIK3C2B: (cell type enhanced, 840341.2 Intensity)
- PIK3CD: (group enriched, 5450082.4 Intensity)
- PIK3CG: (group enriched, 859366.9 Intensity)
- PIKFYVE: (cell type enhanced, 1414482.3 Intensity)
- PKD2L1: (group enriched, 513899.5 Intensity)
- PLCB2: (group enriched, 1933067.0 Intensity)
- PLCG2: (cell type enhanced, 76211331.7 Intensity)
- PLD4 (phospholipase D family member 4): (group enriched, 322705.2 Intensity)
- PLEK (pleckstrin): (group enriched, 20739262.0 Intensity)
- PLEKHF2: (cell type enhanced, 9810073.3 Intensity)
- PLEKHG1: (group enriched, 470405.7 Intensity)
- PLEKHG2: (cell type enhanced, 79277.5 Intensity)
- PNPLA1: (cell type enhanced, 756028.5 Intensity)
- POLE3: (cell type enhanced, 5018897.5 Intensity)
- POLR2D: (cell type enhanced, 1581878.0 Intensity)
- POP5: (group enriched, 225461.0 Intensity)
- POU2AF1: (group enriched, 2290805.5 Intensity)
- PPP1R16B: (group enriched, 236586.6 Intensity)
- PPP1R18: (group enriched, 25615215.5 Intensity)
- PPP2R3C: (cell type enhanced, 1366485.5 Intensity)
- PPP6R1: (cell type enhanced, 14769165.6 Intensity)
- PPP6R2: (cell type enhanced, 3540856.6 Intensity)
- PRKACB: (group enriched, 4512169.4 Intensity)
- PRKD2: (cell type enhanced, 6387499.4 Intensity)
- PRKD3 (protein kinase D3): (cell type enhanced, 730501.5 Intensity)
- PRR12: (cell type enhanced, 1055169.7 Intensity)
- PSD4: (cell type enhanced, 5806314.8 Intensity)
- PSMB10: (cell type enhanced, 14303878.8 Intensity)
- PTK2B: (cell type enhanced, 43223815.1 Intensity)
- PTPN2: (cell type enhanced, 778978.6 Intensity)
- PTPN6: (cell type enhanced, 648894461.7 Intensity)
- PTPN7: (group enriched, 2332221.6 Intensity)
- PTPRC: (group enriched, 80105965.1 Intensity)
- PTPRCAP: (group enriched, 9297946.5 Intensity)
- QPCTL: (cell type enhanced, 3879997.7 Intensity)
- RAC2: (cell type enhanced, 33687931.9 Intensity)
- RAD54L2: (cell type enhanced, 4790920.4 Intensity)
- RALGPS2: (group enriched, 3485546.6 Intensity)
- RANGRF (RAN guanine nucleotide release factor): (group enriched, 90385.6 Intensity)
- RASAL3: (cell type enhanced, 32750575.1 Intensity)
- RASGRP2: (group enriched, 9395829.8 Intensity)
- RASGRP3: (group enriched, 42163.3 Intensity)
- RASSF2: (group enriched, 10285844.4 Intensity)
- RASSF5: (cell type enhanced, 5391856.7 Intensity)
- RBM3: (cell type enhanced, 14532640.5 Intensity)
- RBM4B: (cell type enhanced, 1352290.6 Intensity)
- RCAN3: (cell type enhanced, 27186.5 Intensity)
- RCSD1: (cell type enhanced, 6733986.2 Intensity)
- REL (REL proto-oncogene, NF-kB subunit): (cell type enhanced, 3165528.2 Intensity)
- REST: (group enriched, 32300.4 Intensity)
- REXO4: (cell type enhanced, 633933.1 Intensity)
- RFX5: (cell type enhanced, 6433660.4 Intensity)
- RGS19: (group enriched, 2113201.3 Intensity)
- RIPOR2: (cell type enhanced, 54892052.3 Intensity)
- RNASEH2B: (group enriched, 4196972.5 Intensity)
- RNF113A: (group enriched, 385274.9 Intensity)
- RNF135: (group enriched, 129658.6 Intensity)
- RNF166 (ring finger protein 166): (group enriched, 26063.7 Intensity)
- RNPC3 (RNA binding region (RNP1, RRM) containing 3): (cell type enhanced, 932233.4 Intensity)
- RP9: (group enriched, 96087.9 Intensity)
- RPAP2: (group enriched, 560235.7 Intensity)
- RPS19BP1: (cell type enhanced, 2775237.5 Intensity)
- RRP15: (cell type enhanced, 1106504.2 Intensity)
- RRP36: (cell type enhanced, 821276.6 Intensity)
- RSBN1L: (group enriched, 461325.4 Intensity)
- RUNX3: (group enriched, 15889435.3 Intensity)
- RYBP: (cell type enhanced, 744581.3 Intensity)
- S100PBP: (group enriched, 423972.7 Intensity)
- S1PR3: (cell type enriched, 581202.2 Intensity)
- SAAL1: (cell type enhanced, 871160.3 Intensity)
- SAMSN1: (group enriched, 594565.7 Intensity)
- SASH1: (group enriched, 5527367.3 Intensity)
- SASH3: (group enriched, 2292216.3 Intensity)
- SCAF11: (cell type enhanced, 10532126.0 Intensity)
- SCAF4: (cell type enhanced, 7331366.1 Intensity)
- SDK1: (cell type enhanced, 257889614.3 Intensity)
- SEL1L3: (group enriched, 41827.0 Intensity)
- SELENOH: (cell type enhanced, 18917584.7 Intensity)
- SENP1: (cell type enhanced, 325305.4 Intensity)
- SENP7: (cell type enhanced, 1121166.9 Intensity)
- SEPTIN1: (group enriched, 55529626.8 Intensity)
- SERF2: (group enriched, 138099.9 Intensity)
- SERPINB9: (group enriched, 93887094.6 Intensity)
- SETDB1: (cell type enhanced, 866567.4 Intensity)
- SFMBT1: (group enriched, 1614536.4 Intensity)
- SH3BP1 (SH3 domain binding protein 1): (group enriched, 8273871.9 Intensity)
- SH3KBP1: (group enriched, 29820125.9 Intensity)
- SHARPIN: (cell type enhanced, 3899994.1 Intensity)
- SIGLEC10: (group enriched, 96530.0 Intensity)
- SIKE1: (cell type enhanced, 1666065.6 Intensity)
- SIPA1 (signal-induced proliferation-associated 1): (group enriched, 25587678.3 Intensity)
- SIT1 (signaling threshold regulating transmembrane adaptor 1): (group enriched, 2684730.1 Intensity)
- SLAMF1: (group enriched, 746366.4 Intensity)
- SLAMF6: (group enriched, 1114731.2 Intensity)
- SLC15A4 (solute carrier family 15 member 4): (group enriched, 317671.1 Intensity)
- SMC6: (cell type enhanced, 6943493.1 Intensity)
- SNN: (cell type enhanced, 1095130.5 Intensity)
- SNRNP27: (cell type enhanced, 2745484.0 Intensity)
- SNUPN: (cell type enhanced, 38909223.5 Intensity)
- SNX20 (sorting nexin 20): (group enriched, 446924.0 Intensity)
- SNX22: (group enriched, 75323.3 Intensity)
- SNX25: (cell type enhanced, 630074.2 Intensity)
- SP100: (cell type enhanced, 14268991.3 Intensity)
- SP110 (SP110 nuclear body protein): (cell type enhanced, 5705293.8 Intensity)
- SP140: (group enriched, 6627612.1 Intensity)
- SP3: (cell type enhanced, 3205512.8 Intensity)
- SPIB: (cell type enriched, 4384.7 Intensity)
- SS18L2: (group enriched, 217517.7 Intensity)
- STAP1: (group enriched, 1696693.5 Intensity)
- STK10: (group enriched, 16974915.6 Intensity)
- STK17B (serine/threonine kinase 17b): (cell type enhanced, 1519481.4 Intensity)
- STK26: (cell type enhanced, 2917775.7 Intensity)
- STK4: (group enriched, 26622271.8 Intensity)
- SWAP70 (switching B cell complex subunit SWAP70): (cell type enhanced, 38942521.7 Intensity)
- SYF2: (cell type enhanced, 142661.6 Intensity)
- SYT6: (cell type enriched, 950953.2 Intensity)
- TACC3: (group enriched, 373579.0 Intensity)
- TAF1: (cell type enhanced, 332751.0 Intensity)
- TAF13: (group enriched, 220651.0 Intensity)
- TAGAP: (group enriched, 21265.6 Intensity)
- TAP1: (group enriched, 31117694.6 Intensity)
- TAP2: (cell type enhanced, 31400640.4 Intensity)
- TAPBP: (group enriched, 16504026.3 Intensity)
- TASOR2: (cell type enhanced, 454056.4 Intensity)
- TASP1: (cell type enhanced, 57053.1 Intensity)
- TBC1D10C: (group enriched, 16580405.8 Intensity)
- TBC1D9: (cell type enhanced, 362328.3 Intensity)
- TBL1X: (cell type enriched, 3589551.0 Intensity)
- TCEA1: (cell type enhanced, 25609467.7 Intensity)
- TCF12: (group enriched, 75085.8 Intensity)
- TCF3: (group enriched, 864319.8 Intensity)
- TCF4: (cell type enhanced, 124579.5 Intensity)
- TCL1A: (group enriched, 7564516.1 Intensity)
- TCOF1 (treacle ribosome biogenesis factor 1): (cell type enhanced, 46765068.2 Intensity)
- TEC (tec protein tyrosine kinase): (cell type enhanced, 361251.4 Intensity)
- TENT4B (terminal nucleotidyltransferase 4B): (group enriched, 1048387.9 Intensity)
- TERF1: (cell type enhanced, 645521.1 Intensity)
- TGFBR1: (cell type enhanced, 1912273.1 Intensity)
- THEMIS2: (group enriched, 10656850.2 Intensity)
- TIFA (TRAF interacting protein with forkhead associated domain): (cell type enhanced, 1987967.1 Intensity)
- TIFAB: (group enriched, 452507.4 Intensity)
- TLE3: (cell type enhanced, 3256789.0 Intensity)
- TLK2: (cell type enhanced, 5100849.9 Intensity)
- TLR9: (group enriched, 855286.2 Intensity)
- TMEM119: (cell type enhanced, 296906.7 Intensity)
- TMEM131L: (cell type enhanced, 240184.7 Intensity)
- TMEM35B: (group enriched, 39900419.8 Intensity)
- TNC: (cell type enhanced, 319666398.6 Intensity)
- TNFAIP3: (group enriched, 483666.0 Intensity)
- TNFAIP8: (cell type enhanced, 3266607.4 Intensity)
- TNRC6B: (cell type enhanced, 2847400.5 Intensity)
- TRAF3IP3: (group enriched, 17622893.7 Intensity)
- TRAF5 (TNF receptor associated factor 5): (cell type enhanced, 663581.1 Intensity)
- TRANK1: (cell type enhanced, 5948507.3 Intensity)
- TRIL: (group enriched, 189568.7 Intensity)
- TRIM22: (cell type enhanced, 8575630.8 Intensity)
- TRIM38 (tripartite motif containing 38): (cell type enhanced, 5058780.9 Intensity)
- TSEN54: (group enriched, 1023408.7 Intensity)
- TULP1: (group enriched, 1192694.5 Intensity)
- TXNIP: (cell type enhanced, 628775.7 Intensity)
- TYK2: (cell type enhanced, 12419899.9 Intensity)
- UBE2A: (group enriched, 111760.5 Intensity)
- UBE2J1: (cell type enhanced, 1941933.8 Intensity)
- UCP2: (group enriched, 12203.6 Intensity)
- UIMC1: (cell type enhanced, 1307300.5 Intensity)
- USP16: (cell type enhanced, 1901753.2 Intensity)
- USP3: (cell type enhanced, 927347.5 Intensity)
- USP36: (group enriched, 276455.4 Intensity)
- UTP14A: (cell type enhanced, 5204447.9 Intensity)
- UTP23: (cell type enhanced, 586711.9 Intensity)
- UTP25: (cell type enhanced, 2269726.3 Intensity)
- UTS2: (cell type enriched, 14348612.2 Intensity)
- UVSSA: (group enriched, 212414.2 Intensity)
- VAV1: (group enriched, 47543585.1 Intensity)
- WAS: (group enriched, 43748689.0 Intensity)
- WDFY4: (group enriched, 49395095.3 Intensity)
- WDR89: (group enriched, 444153.6 Intensity)
- WIPF1: (group enriched, 23158110.8 Intensity)
- WRN: (group enriched, 262776.5 Intensity)
- ZBP1: (group enriched, 480073.2 Intensity)
- ZBTB1: (cell type enhanced, 939843.3 Intensity)
- ZBTB11 (zinc finger and BTB domain containing 11): (cell type enhanced, 254079.6 Intensity)
- ZBTB24: (cell type enhanced, 23889.6 Intensity)
- ZC3H10: (group enriched, 261612.7 Intensity)
- ZC3H12D: (group enriched, 1000766.3 Intensity)
- ZC3H6: (cell type enhanced, 940627.3 Intensity)
- ZKSCAN4: (group enriched, 213521.0 Intensity)
- ZKSCAN8: (group enriched, 176755.7 Intensity)
- ZNF146: (group enriched, 162812.8 Intensity)
- ZNF174: (cell type enriched, 12471.5 Intensity)
- ZNF22: (group enriched, 1972302.4 Intensity)
- ZNF48: (cell type enhanced, 29132.5 Intensity)
- ZNF559 (zinc finger protein 559): (group enriched, 219503.7 Intensity)
- ZRANB3: (group enriched, 458696.8 Intensity)
